Curated Gene Ontology annotations of one organism
Evidence codes: IDA direct assay

(3S,4R)-3,4-dihydroxycyclohexa-1,5-diene-1,4-dicarboxylate dehydrogenase activity (molecular function, GO:0047120)
- tphBI (1,2-dihydroxy-3,5-cyclohexadiene-1,4-dicarboxylate dehydrogenase): enables, IDA PMID:16517628

FAD binding (molecular function, GO:0071949)
- tphA1I (Terephthalate 1,2-dioxygenase, reductase component 1): enables, IDA PMID:18776687

NADPH binding (molecular function, GO:0070402)
- tphA1I: enables, IDA PMID:18776687
- tphA1II (Terephthalate 1,2-dioxygenase, reductase component 2): enables, IDA PMID:18776687

iron ion binding (molecular function, GO:0005506)
- tphA3II (Terephthalate 1,2-dioxygenase, terminal oxygenase component subunit beta 2): enables, IDA PMID:18776687
- tphA2II (Terephthalate 1,2-dioxygenase, terminal oxygenase component subunit alpha 2): enables, IDA PMID:18776687
- tphA2I (Terephthalate 1,2-dioxygenase, terminal oxygenase component subunit alpha 1): enables, IDA PMID:18776687
- tphA3I (Terephthalate 1,2-dioxygenase, terminal oxygenase component subunit beta 1): enables, IDA PMID:18776687

terephthalate 1,2-dioxygenase activity (molecular function, GO:0018628)
- tphA3II: enables, IDA PMID:18776687
- tphA1I: enables, IDA PMID:18776687
- tphA2II: enables, IDA PMID:18776687
- tphA1II: enables, IDA PMID:18776687
- tphA2I: enables, IDA PMID:18776687
- tphA3I: enables, IDA PMID:18776687

phthalate metabolic process (biological process, GO:0018963)
- tphA3II: involved in, IDA PMID:16517628
- tphA1I: involved in, IDA PMID:16517628
- tphA2II: involved in, IDA PMID:16517628
- tphA1II: involved in, IDA PMID:16517628
- tphA2I: involved in, IDA PMID:16517628
- tphA3I: involved in, IDA PMID:16517628
- tphBI: involved in, IDA PMID:16517628

Organism: Comamonas sp.
